Gene set: optic vesicle
Species: Danio rerio
Database: FishEnrichr library Phenotype GeneRIF Predicted zscore
Set type: genes predicted for the term from their co-expression with genes already linked to it

Genes (79):
- acvr2ba (activin A receptor type 2Ba)
- ajuba (ajuba LIM protein)
- alcamb (activated leukocyte cell adhesion molecule b)
- apela (apelin receptor early endogenous ligand)
- arf1 (ARF GTPase 1)
- aspm (assembly factor for spindle microtubules)
- bms1 (BMS1 ribosome biogenesis factor)
- ccnd1 (cyclin D1)
- cdx4 (caudal type homeobox 4)
- celf1 (cugbp, Elav-like family member 1)
- cers2b (ceramide synthase 2b)
- chd7 (chromodomain helicase DNA binding protein 7)
- ctcf (CCCTC-binding factor (zinc finger protein))
- ddx39ab (DExD-box helicase 39Ab)
- dkc1 (dyskerin pseudouridine synthase 1)
- dld (deltaD)
- dtl (denticleless E3 ubiquitin protein ligase adapter)
- dvl2 (dishevelled segment polarity protein 2)
- egf (epidermal growth factor)
- elavl1a (ELAV like RNA binding protein 1a)
- entpd5a (ectonucleoside triphosphate diphosphohydrolase 5a)
- esco2 (establishment of sister chromatid cohesion N-acetyltransferase 2)
- etv4 (ETS variant transcription factor 4)
- etv5b (ETS variant transcription factor 5b)
- ezh2 (enhancer of zeste 2 polycomb repressive complex 2 subunit)
- fbl (fibrillarin rRNA 2'-O-methyltransferase)
- fbn3 (fibrillin 3)
- fgfr1a (fibroblast growth factor receptor 1a)
- frem1b (Fras1 related extracellular matrix 1b)
- fzd7a (frizzled class receptor 7a)
- fzd7b (frizzled class receptor 7b)
- gli1 (GLI family zinc finger 1)
- gli2a (GLI family zinc finger 2a)
- gli2b (GLI family zinc finger 2b)
- greb1 (growth regulating estrogen receptor binding 1)
- gspt1l (G1 to S phase transition 1, like)
- hcfc1a (host cell factor C1a)
- hells (helicase, lymphoid specific)
- her7 (hairy and enhancer of split related-7)
- hoxb1a (homeobox B1a)
- id1 (inhibitor of DNA binding 1, HLH protein)
- igf2bp1 (insulin like growth factor 2 mRNA binding protein 1)
- ihhb (Indian hedgehog signaling molecule b)
- lamb1a (laminin subunit beta 1a)
- mespbb (mesoderm posterior bb)
- mgp (matrix Gla protein)
- ncaph (non-SMC condensin I complex, subunit H)
- nipblb (NIPBL cohesin loading factor b)
- nucleolin (nucleolin multifunctional protein)
- nusap1 (nucleolar and spindle associated protein 1)
- pard6gb (par-6 family cell polarity regulator gamma b)
- pnn (pinin, desmosome associated protein)
- ptch2 (patched 2)
- qkia (QKI, KH domain containing, RNA binding a)
- rac1a (Rac family small GTPase 1a)
- racgap1 (Rac GTPase activating protein 1)
- rad21a (RAD21 cohesin complex component a)
- rasl11b (RAS-like, family 11, member B)
- ror2 (receptor tyrosine kinase-like orphan receptor 2)
- ruvbl2 (RuvB-like AAA ATPase 2)
- sae1 (SUMO1 activating enzyme subunit 1)
- shhb (sonic hedgehog signaling molecule b)
- slc2a10 (solute carrier family 2 member 10)
- smarca4a (SWI/SNF related BAF chromatin remodeling complex subunit ATPase 4a)
- smarcc1a (SWI/SNF related BAF chromatin remodeling complex subunit C1a)
- smo (smoothened, frizzled class receptor)
- snu13b (SNU13 homolog, small nuclear ribonucleoprotein b (U4/U6.U5))
- sox10 (SRY-box transcription factor 10)
- sox11b (SRY-box transcription factor 11b)
- ssrp1a (structure specific recognition protein 1a)
- sulf1 (sulfatase 1)
- tbxta (T-box transcription factor Ta)
- tcf3a (transcription factor 3a)
- top2a (DNA topoisomerase II alpha)
- ttk (ttk protein kinase)
- uhrf1 (ubiquitin-like with PHD and ring finger domains 1)
- vangl2 (VANGL planar cell polarity protein 2)
- wnt5b (wingless-type MMTV integration site family, member 5b)
- yap1 (Yes1 associated transcriptional regulator)
